Structure: dorsal tracheal branch primordium
Species: Drosophila melanogaster
Database: Alliance of Genome Resources curated wild-type expression
Description: Dorsally directed branch from the dorsal region of the tracheal primordium that develops into the embryonic/larval dorsal branch. It initially appears (during stage 12) as a continuation of the transverse connective primordium.
Identifier: FBbt:00005581
Synonyms: embryonic dorsal branch
Parent terms: is a tracheal branch primordium; is a primary segmental tracheal branch primordium; part of tracheal pit

Genes expressed here (3):
- aft (adrift): (embryonic stage 12, in situ reporter) PMID:10068643; (embryonic stage 13, in situ reporter) PMID:10068643
- dysf (dysfusion): (embryonic stage 15, immunohistochemistry) PMID:12897136; (embryonic stage 14, immunohistochemistry) PMID:12897136
- robo2 (roundabout 2): (embryonic stage 14, immunohistochemistry) PMID:14651924; (embryonic stage 13, immunohistochemistry) PMID:14651924
